decreased histone H2A phosphorylation during cellular response to methyl methanesulfonate
Schizosaccharomyces pombe, PomBase single-locus phenotype annotations

A cellular process phenotype observed in the vegetative growth phase of the life cycle in which histone H2A phosphorylation occurs to a lower extent than normal during a cellular response to methyl methanesulfonate (MMS). All histone H2A phosphorylation may be affected, or phosphorylation of specific sites on histone H2A may be decreased.

Identifier: FYPO:0008438
Synonyms: decreased histone H2A phosphorylation during cellular response to MMS; fission_yeast_phenotype
Parent terms: is a decreased histone H2A phosphorylation during vegetative growth

Genes whose perturbation gives this phenotype (2):
- gad8 (serine/threonine protein kinase (AGC family) Gad8): gad8delta (deletion, Western blot assay) PMID:38971312
- tor1 (TORC2 serine/threonine protein kinase Tor1): tor1delta (deletion, Western blot assay) PMID:38971312
